ORTHOTOLIDINE
Homo sapiens, DGIdb

Targets (4):
- ALDH1A1 (aldehyde dehydrogenase 1 family member A1): DTC
- ESR1 (estrogen receptor 1): DTC
- NFE2L2 (NFE2 like bZIP transcription factor 2): DTC
- RACGAP1 (Rac GTPase activating protein 1): DTC
